# circulatory system development (GO:0072359)

Organism: Danio rerio
Source: FishEnrichr library GO Biological Process 2018
Set type: genes annotated to a Gene Ontology biological process

Genes (51):
aldh1l1, apln, aplnra, atg5, atg7, cdca8, ctr9, eaf1, eaf2, esco2, ezh2, foxc1a, fxr1, gata1a, gata1b, isl1a, kctd10, kdm6al, ldb3a, map3k3, mef2ca, mef2cb, nf1a, nf1b, nuf2,
nup54, nxn, pabpc1a, paf1, pbx4, pdcd10a, pdcd10b, popdc1, rap1aa, rap1b, rtf1, shha, slc2a10, slc2a12, smyd2a, smyd2b, spega, surf6, tcf7l1a, tcf7l1b, tdgf1, tek, tnnt2a, ttn.2, zfpm2a,
zfpm2b
